# PD229480

Organism: Homo sapiens
Source: Probes & Drugs

Targets (4):
- CYP2C19 (cytochrome P450 family 2 subfamily C member 19): biochemical pActivity 4.8
- CYP1A2 (cytochrome P450 family 1 subfamily A member 2): biochemical pActivity 4.55
- CYP2C9 (cytochrome P450 family 2 subfamily C member 9): biochemical pActivity 7.1
- CYP3A4 (cytochrome P450 family 3 subfamily A member 4): biochemical pActivity 4.9
